# pyrimidine- and adenosine-specific:sodium symporter activity

Organism: Rattus norvegicus
Source: Gene Ontology annotations
Aspect: molecular function
Evidence codes: IBA biological aspect of ancestor; IDA direct assay; IEA electronic annotation; ISO sequence orthology; ISS sequence or structural similarity

Enables the transfer of a solute or solutes from one side of a membrane to the other according to the reaction: (pyrimidine nucleoside or adenosine)(out) + Na+(out) = (pyrimidine nucleoside or adenosine)(in) + Na+(in).

Genes annotated directly (4):
- Slc28a1 (solute carrier family 28 member 1): enables, IDA PMID:10353719; IDA PMID:8027026; ISS; IBA; 1 more
- Slc28a2 (solute carrier family 28 member 2): enables, ISO
- Slc28a3 (solute carrier family 28 member 3): enables, IBA; ISO
- Slc29a1 (solute carrier family 29 member 1): enables, ISS; IEA; ISO

Identifier: GO:0015389
Parent terms: is a purine nucleobase transmembrane transporter activity; is a pyrimidine nucleobase transmembrane transporter activity; is a nucleoside:sodium symporter activity; is a nucleobase:monoatomic cation symporter activity
